Organism: Caenorhabditis elegans
Source: WormBase anatomy annotations

Genes expressed here (1):
- lon-3 (Cuticle collagen lon-3): WBPaper00005272

Structure: H1R.ap
post-embryonic cell of pedigree H1R.ap
Identifier: WBbt:0007150
Parent terms: is a post-embryonic cell
